Kinase: TAOK3 (TAO kinase 3)
Species: Homo sapiens
Database: KEA3, prePPI library
Content: binding partners predicted by PrePPI

Interacting proteins (561):
AAK1 ABI1 ABL1 ABL2 ACAP2 ACVR1 ACVR1B ACVR2A ADAM10 ADIPOQ ADRB2 AIDA AKT1 AKT2 AKT3 ALK AMBP ANKRD17 AP2B1 APC AR ARAF ARHGEF18 ARHGEF6 ARRB1
ARRB2 ASAP1 ATF7 ATM ATP2C1 ATR ATXN1 AURKA AXIN1 BARD1 BCCIP BCR BIRC2 BMP2K BMPR1A BMPR2 BMX BRAF BRAP BRCA1 BTK BTRC CAB39 CAD CAMK1
CAMK2B CAMK2D CAMKK2 CARD19 CARD8 CARD9 CASK CASP1 CASP10 CASP8 CAV1 CCNA2 CCND1 CD27 CD28 CD44 CD8A CDC37 CDC42BPA CDC42BPB CDC42BPG CDK1 CDK11A CDK11B CDK12
CDK13 CDK14 CDK17 CDK18 CDK2 CDK4 CDK5 CDK5R1 CDK6 CDK7 CDK8 CDK9 CDKL2 CDKL5 CFLAR CHEK1 CHUK CILK1 CISH CLK1 CLK3 CLK4 CNKSR3 CRK CRKL
CSK CSNK1A1 CSNK1D CSNK1E CSNK1G1 CSNK1G2 CSNK1G3 CSNK2A1 CSNK2A2 CSNK2A3 CTNNB1 CTR9 CUL3 CYLD DAG1 DAPK2 DAPK3 DAXX DBNL DCC DDR2 DDX3X DGKZ DNAJA3 DNAJC13
DRD2 DRD3 DSTYK DUSP10 DUSP3 DUSP4 DUSP6 DUSP9 DYNC1I1 DYNC1I2 DYRK1A EGFR EIF2AK1 EIF2AK2 EIF2AK3 EIF2AK4 EIF2S1 ELAVL1 ENG EP300 ERBB2 ERBB3 ERBB4 ERCC6 ERCC8
ERN1 ERN2 ESR1 ESYT2 EZR FBXW11 FER FGD4 FGF19 FGFR1 FGFR2 FGFR3 FLNA FLT3 FOXM1 FOXO1 FRS2 FYN GIT2 GNA13 GNAI2 GNAI3 GNB1 GNB4 GPS2
GRB10 GRB14 GRB2 GRK1 GRK2 GRK3 GRK4 GRK5 GRK6 GSK3A GSK3B HCK HCLS1 HDAC1 HDAC3 HGS HIPK2 HIPK3 HRAS HSP90AA1 HSP90AB1 HSPA4 HSPA5 IBTK IGBP1
IGF1R IKBKB IKBKE IL1A IL1B IL26 IL6ST ILK INPP5D INPPL1 INSR INSRR IRAK1 IRAK2 IRAK3 IRAK4 IRS1 IRS2 ITCH ITGA4 ITK ITSN1 JAK1 JAK2 JUN
JUP KALRN KDR KIDINS220 KIT KRCC1 LATS1 LATS2 LCK LIMK1 LIMK2 LMTK1 LMTK2 LMTK3 LRRK1 LRRK2 LYN MADD MALT1 MAP2K1 MAP2K2 MAP2K3 MAP2K4 MAP2K5 MAP2K6
MAP2K7 MAP3K1 MAP3K10 MAP3K11 MAP3K12 MAP3K13 MAP3K14 MAP3K2 MAP3K20 MAP3K21 MAP3K3 MAP3K4 MAP3K5 MAP3K6 MAP3K7 MAP3K8 MAP3K9 MAP4K1 MAP4K2 MAP4K3 MAP4K4 MAP4K5 MAPK1 MAPK10 MAPK14
MAPK15 MAPK3 MAPK6 MAPK7 MAPK8 MAPK8IP1 MAPK8IP2 MAPK8IP3 MAPK9 MAPKAPK2 MAPKAPK5 MAPKBP1 MARK1 MARK2 MARK3 MARK4 MAST1 MAST2 MAST3 MAST4 MASTL MATK MAVS MDM2 MECOM
MELK MEN1 MEX3B MID1 MIER1 MINK1 MKNK1 MKNK2 MRE11 MTOR MYLK MYLK2 MYO3A NBN NCOA3 NCOR1 NDFIP2 NEDD4 NEK2 NEK3 NEK6 NEK9 NF1 NF2 NFKB1
NFKBIA NFKBID NLK NLRP12 NOD1 NOD2 NOTCH1 NOTCH2 NPM1 NTRK3 OTUD7B OXSR1 P2RX7 PAK1 PAK2 PAK3 PAK4 PAK5 PAN2 PDCD4 PDGFRA PDGFRB PDPK1 PEBP1 PELI1
PHACTR3 PHIP PHKG2 PHLDA3 PIK3CA PIK3CB PIK3R4 PIM1 PIM2 PKN1 PKN2 PKN3 PLCG2 PLEKHA1 PLK1 PLK2 PLK3 PLS3 PPM1A PPP1R12A PPP2CA PPP2CB PPP2R1A PRDX1 PRKAA1
PRKACA PRKACB PRKAG1 PRKAR1B PRKAR2A PRKAR2B PRKCA PRKCB PRKCD PRKCE PRKCG PRKCH PRKCI PRKCQ PRKCZ PRKD1 PRKD3 PRKG1 PRKG2 PRP4K PSMD10 PTEN PTK2 PTK2B PTPN1
PTPN11 PTPRC PXK RAC1 RAD23B RAD50 RAF1 RASA1 RB1 RB1CC1 RBL2 RELA RET RGS2 RHOA RHOH RICTOR RIPK1 RIPK2 RNASEL ROCK1 ROCK2 ROR2 RPS6KA1 RPS6KA2
RPS6KA3 RPS6KA4 RPS6KA5 RPS6KA6 RPS6KB1 RPS6KC1 RPTOR RTN4 SCYL1 SCYL2 SEMA4C SFN SGK3 SH2B2 SH2D1A SH2D3A SH2D3C SH3RF1 SHC1 SIK3 SIRT1 SLK SMAD3 SMG1 SMURF1
SNRK SNX13 SNX6 SOCS1 SOCS2 SOCS3 SOCS4 SOCS5 SOCS6 SORBS3 SOX2 SPRY2 SPTBN1 SQSTM1 SRC SRPK1 SRPK2 STAT1 STAT3 STAT5A STAT5B STAT6 STK10 STK11 STK17A
STK17B STK24 STK25 STK26 STK3 STK38 STK38L STK4 STRADA STRADB STUB1 SYK TAB2 TAF1 TAOK1 TAOK2 TAOK3 TBCK TBK1 TEC TEK TFG TGFBR1 TGFBR2 TLE1
TLK1 TLK2 TLR3 TLR4 TLR9 TMEM9B TNF TNFAIP3 TNFRSF1A TNFSF11 TNIK TNKS TNNI3K TP53 TPD52L1 TRAF1 TRAF2 TRAF4 TRAF5 TRAF6 TRAF7 TRAFD1 TRIB1 TRIB3 TRIM28
TRIO TRPM7 TSC1 TSC2 UACA UBD UBE2N UBE3A UBR5 UHMK1 UIMC1 ULK1 ULK2 VAV1 VRK1 VRK2 VRK3 WDR11 WDR33 WDR48 WDR7 WDR70 WEE1 WNT16 YES1
YWHAB YWHAE YWHAG YWHAH YWHAQ YWHAZ ZAP70 ZDHHC13 ZDHHC17 ZFP36 ZNF675
